Phenotype: abnormal somatic nervous system morphology
Species: Mus musculus
Database: Mouse Genome Informatics, Mammalian Phenotype annotations of single-gene genotypes
Description: any structural anomaly of the part of the peripheral nervous system that is responsible for conveying voluntary motor and external sensory information, including all nerves controlling the skeletal muscular system and external sensory receptors (including balance, smell, sight, taste, touch and hearing sensory inputs)
Identifier: MP:0002752
Parent terms: is a abnormal nervous system morphology
Child terms with annotated genes: abnormal somatic sensory system morphology (735); abnormal somatic motor system morphology (96); abnormal cranial nerve morphology (329); abnormal spinal nerve morphology (109); abnormal cranial ganglia morphology (183); abnormal brachial plexus formation (4)
Further genes annotated only to more specific terms: 1051

Genes whose perturbation gives this phenotype (15):
- Egr2 (early growth response 2): Egr2<tm1Pch>/Egr2<tm1Pch> PMID:7903221
- Ntf3 (neurotrophin 3): Ntf3<tm1Par>/Ntf3<tm1Par> PMID:9364058
- Adgrg6 (adhesion G protein-coupled receptor G6): Adgrg6<tm1Lex>/Adgrg6<tm1Lex> PMID:21613327
- Hoxb6 (homeobox B6): Hoxb6<tm1Mrc>/Hoxb6<tm1Mrc> PMID:7828847
- Bdnf (brain derived neurotrophic factor): Bdnf<tm1Par>/Bdnf<tm1Par> PMID:9364058
- Neurog2 (neurogenin 2): Neurog2<tm1Fgu>/Neurog2<tm1Fgu> PMID:20133851
- Vegfa (vascular endothelial growth factor A): Vegfa<tm2Pec>/Vegfa<tm2Pec> PMID:11381259
- Gfra1 (glial cell line derived neurotrophic factor family receptor alpha 1): Gfra1<tm1Rosl>/Gfra1<tm1Rosl> PMID:9697851
- Dll1 (delta like canonical Notch ligand 1): Dll1<tm1Gos>/Dll1<tm1Gos> PMID:9109488
- Dst (dystonin): Dst<dt-27J>/Dst<dt-27J> PMID:12859670; Dst<dt-32J>/Dst<dt-32J>
- Hoxb5 (homeobox B5): Hoxb5<tm1Mrc>/Hoxb5<tm1Mrc> PMID:7828847
- Gabbr1 (gamma-aminobutyric acid type B receptor subunit 1): Gabbr1<tm1Bet>/Gabbr1<tm1Bet> PMID:18206390
- Scyl1 (SCY1-like 1 (S. cerevisiae)): Scyl1<mdf>/Scyl1<mdf>
- Gdf15 (growth differentiation factor 15): Gdf15<tm1Kuns>/Gdf15<tm1Kuns> PMID:19864576
- Ntrk2 (neurotrophic tyrosine kinase, receptor, type 2): Ntrk2<tm1Lfp>/Ntrk2<tm1Lfp> PMID:12654337; Ntrk2<tm1Bbd>/Ntrk2<tm1Bbd> PMID:12654337
